# sno(s)RNA-containing ribonucleoprotein complex

Organism: Dictyostelium discoideum
Source: Gene Ontology annotations
Aspect: cellular component
Evidence codes: IBA biological aspect of ancestor; IEA electronic annotation; ISS sequence or structural similarity

A ribonucleoprotein complex that contains an RNA molecule of the snoRNA family and associated proteins. Many are involved in a step of processing of rRNA molecules: cleavage, 2'-O-methylation, or pseudouridylation, but other RNA types can be targets as well. The majority fall into one of two classes, box C/D type or box H/ACA type, which are conserved across eukaryotes and archaea. Other members include the telomerase RNA and the ribonuclease MRP RNA.

Genes annotated directly (3):
- DDB_G0276085 (hypothetical protein): part of, IEA; IBA
- lsm6 (LSM domain-containing protein): part of, ISS; IBA
- mpp10 (U3 small nucleolar ribonucleoprotein): part of, IEA

Genes annotated directly: part of, ISS (6):
lsm3, lsm5, lsm7, nol5a, nola2, nola3

Further genes annotated to more specific terms (14):
nola4, pop4, drpp30, drpp40, nola1, DDB_G0282155, drpp20, pop1, nhp2l1, pop5, drpp25, DDB_G0268098, fbl, DDB_G0279755

Identifier: GO:0005732
Parent terms: is a ribonucleoprotein complex
Child terms with annotated genes: ribonuclease MRP complex (8); box H/ACA RNP complex (4); box C/D RNP complex (5)
